Transcription factor: tbp-1 (TATA-box-binding protein)
Species: Caenorhabditis elegans
Database: TFLink, small- and large-scale evidence

Targets (450):
aat-3, aco-1, act-4, agl-1, aha-1, ahcy-1, ajm-1, akap-17A, alg-5, algn-5, ani-1, anmt-2, apa-2, apb-1, app-1, aqp-9, ari-1.4, atad-3, atg-3, atgp-2, attf-3, atx-2, bag-1, bath-36, bmk-1,
bra-1, btbd-10, cacn-1, calu-1, cap-2, cbl-1, cct-8, cdc-37, cdk-7, cec-5, ced-9, ceh-2, ceh-38, chmp-7, chst-1, cku-80, clec-104, clec-126, clec-266, clec-57, clpp-1, cls-2, clsp-1, cnk-1, cnnm-2,
cogc-3, coh-1, coh-3, col-185, col-38, col-63, col-72, cox-6A, cox-6B, cpsf-1, cpz-1, crh-1, ctf-4, ctsa-3.1, cutl-12, cutl-23, cyc-1, cye-1, cyl-1, cyn-7, cyp-14A4, cyp-43A1, dad-1, dcn-1, dhhc-1,
din-1, dnc-3, dnj-14, dnj-19, dpy-23, dpy-30, drap-1, drr-2, dscc-1, dvc-1, dyf-13, dyf-3, ears-2, eef-1A.1, eef-1G, eef-2, eel-1, efl-1, egg-1, egg-5, egrh-2, ehbp-1, eif-2Bgamma, eif-3.C, eif-3.E,
ekl-5, enpl-1, epc-1, epg-7, epn-1, evl-14, fau-1, fbxa-111, fbxa-90, fbxb-3, fbxb-58, fbxb-85, fip-1, fkb-6, flp-23, ftn-1, ftt-2, fubl-1, fust-1, gcn-1, gcy-33, gcy-35, gex-3, glc-1, glit-1,
gmeb-1, gmps-1, gob-1, gpa-1, gpap-1, gst-27, gtsf-1, haf-3, hcp-1, hcp-3, hcp-4, hcp-6, hex-3, hil-2, hil-3, hil-4, his-1, his-2, his-24, his-3, his-35, his-4, his-40, his-41, his-48,
hmg-1.2, hmg-6, hpo-29, hrpf-1, hrpl-1, hrpr-1, hsp-110, hsp-60, htz-1, hut-1, icd-1, icl-1, ifet-1, iff-2, ift-43, ile-1, ile-2, ima-1, ima-2, imb-1, imb-3, immp-1, imp-2, ins-39, ints-4,
ipla-6, irld-48, jmjd-3.3, jmjd-4, kbp-4, kvs-3, larp-1, lep-2, let-607, let-630, lev-9, lgc-11, lgc-25, lgc-52, lido-7, lig-4, lim-8, lin-13, lin-15B, lin-23, lin-28, lin-36, lin-40, lin-46, lin-53,
lin-7, lin-9, lpd-6, ltd-1, maa-1, madf-2, mak-2, malt-1, mans-1, mans-3, maph-1.2, mbf-1, mcm-2, mdt-1.2, mdt-19, mdt-22, mdt-26, mec-6, mei-1, memb-1, metl-1, mev-1, mex-1, mif-3, mif-4,
mix-1, mma-1, mog-4, mom-1, mpz-3, mrck-1, mrg-1, mrpl-12, mrpl-15, mrpl-23, mrpl-28, mrpl-45, mrps-28, myrf-1, nas-10, nasp-2, nduf-9, nep-26, nfm-1, nhl-2, nhr-142, nhr-255, nhr-256, nhr-41, nhr-47,
nipi-3, nmt-1, nol-10, nol-58, npp-19, npp-2, npp-21, nra-2, nrde-2, nspc-17, nstp-10, nuo-1, nurf-1, oac-13, obr-4, oga-1, ogt-1, ostd-1, otub-2, pabp-2, pap-1, paqr-1, par-2, par-3, pbrm-1,
pcaf-1, pck-2, pcrg-1, pdhb-1, pdhk-2, pdi-6, pfs-2, pgam-5, pgk-1, phm-2, pinn-1, pkd-2, plrg-1, polh-1, ppfr-4, ppk-3, ppm-2, pqn-21, pqn-27, pqn-51, pqn-59, pqn-71, pqn-87, pqn-94, ptrn-1,
puf-9, pygl-1, rab-18, rad-51, rad-8, rbc-2, rbmx-2, reps-1, rga-2, rga-3, rocf-1, rom-4, rpl-11.2, rpl-14, rpl-15, rpl-24, rpl-3, rpl-35, rpl-36, rpl-36A, rpl-37A, rpl-38, rpl-39, rpl-5, rpl-6,
rpn-13, rpn-3, rpn-9, rps-10, rps-14, rps-15, rps-15A, rps-25, rps-28, rps-3A, rpt-3, rpt-5, rpt-6, rsl-24D1, rsp-1, rsp-2, rsp-8, rsr-1, saps-1, sax-1, scpl-3, sdc-1, sdc-2, sec-15, sec-22,
sec-61.B, sec-61.G, serp-1.1, set-16, sgo-1, sgt-1, simr-1, skpt-1, smgl-2, smr-1, sms-3, smu-1, sna-1, sna-2, snf-10, snr-1, snr-4, snr-6, snrp-40.1, snx-13, sor-3, spas-1, spat-2, spcs-2, spe-48,
spe-9, spo-11, spp-13, sqd-1, srbc-38, srd-44, srd-66, sre-23, srh-2, srh-269, sri-5, srx-28, srz-58, srz-97, stau-1, stn-2, sucl-1, swsn-1, swsn-4, syf-2, sym-4, syp-4, syp-5, taf-4, tag-131,
tag-280, tag-281, tag-340, tap-1, tent-5, tim-1, tomm-20, tos-1, tpra-1, trap-1, trap-2, trap-3, tre-1, try-3, tub-2, twk-10, twk-13, twk-21, twk-5, tyr-3, ubc-18, ucr-2.2, uggt-1, ugt-40, unc-112,
unc-115, unc-132, unc-33, unc-37, unc-85, vab-10, vha-12, vha-13, vha-9, vig-1, vps-25, vps-32.1, vps-33.2, vps-37, wapl-1, wee-1.3, wip-1, wrt-3, wve-1, xnp-1, zfp-3, zip-4, ztf-17, ztf-3, ztf-7
